Organism: Mus musculus
Source: DIANA-TarBase v9

Targets supported by HITS-CLIP (12):
Icos, Ikzf4, Mcl1, Prep, Rock1, Safb, Spn, Srrm2, Stam2, Tnrc6a, Unc119b, Zfp622

microRNA: mmu-miR-7675-3p
